Laugier-Hunziker syndrome
Homo sapiens, Enrichr library Rare Diseases AutoRIF ARCHS4 Predictions

Set type: genes associated with a disease
Resource: https://amp.pharm.mssm.edu/geneshot/

Genes (200):
AARS1, ABCA2, ABL1, AC255361.1, ACAP3, ADAM11, ADD1, ADGRB2, ADGRL1, ADORA1, AGAP1, AGAP3, AP2B1, AP3D1, APLP1, APP, ARHGAP21, ARHGAP35, ARHGEF25, ASPNAT, ATG9A, ATN1, ATP1A2, ATP2A2, ATXN7L3,
B3GAT1, B4GALNT4, B4GALT2, BAG6, BCL2L2, BOK, BRSK1, BTBD2, CA11, CADM3, CADM4, CALM3, CAMK2A, CARM1, CASKIN1, CDC42BPB, CDK16, CEND1, CENPB, CERS1, CLIP2, CLIP3, CLSTN3, CNTNAP1, CPLX1,
CPLX2, CTIF, CTXN1, DAAM2, DAB2IP, DCTN1, DIRAS1, DLG4, DNAJB2, DNM1, DVL1, DYNC1H1, DYNC1LI2, DYNLL2, EPB41L1, EVI5L, FAIM2, FAM131B, FAM168A, FAM168B, FBXL16, FBXL19, FBXO2, GDI1, GIT1,
GNAO1, GNB1, GNL1, GPRC5B, GPT2, GRIN1, GSK3A, GTF3C1, HCN2, HDLBP, JPH3, KCNJ10, KCNJ4, KCNJ9, KCNQ2, KHSRP, KIF1A, KIF1B, KIF1C, KIF5A, KLC2, LAMB2, LLGL1, LMTK3, LRP3,
LYNX1, MAP1A, MAP3K10, MAP4, MAP4K4, MAPK11, MAPK8IP1, MAPK8IP2, MAPRE3, MEGF8, MFN2, MLLT1, MPRIP, MTA1, MTSS2, MTURN, NACC2, NCDN, NCS1, NDRG2, NDRG4, NDST1, NELFB, NFE2L1, NFIX,
NLGN2, NOMO1, NRXN2, NYAP1, OLFM2, PACSIN1, PAQR6, PCDHGC3, PDZD4, PHLDB1, PHYHIP, PIK3R2, PIP5K1C, PKD1, PLEKHB1, PLEKHM2, PNMA8B, PPFIA3, PPP2R2C, PPP2R5B, PPP3R1, PRKAR1B, PRRC2A, PRRC2B, PSD,
PTMS, PTPA, PTPRS, RAB6B, RAP1GAP, REEP2, RIMS3, RNF187, RNF208, RP5-1187M17.10, RUNDC3A, SBF1, SCAF1, SCAMP5, SCRN1, SENP3, SEPTIN5, SKI, SLC12A4, SLC16A6P1, SLC22A17, SLC25A23, SNCB, SNPH, SNTA1,
SORT1, SPTAN1, SPTBN1, SPTBN2, SPTBN4, SREBF2, STK25, STMN3, STRN4, SYN1, TAOK2, TEF, THRA, TMEM63B, TNPO2, TOM1L2, TPPP, UBFD1, USP5, YWHAG, YWHAH, ZBTB47, ZC3H7B, ZCCHC24, ZNF358
